Organism: Danio rerio
Source: Gene Ontology annotations
Aspect: biological process
Evidence codes: IEA electronic annotation; IMP mutant phenotype; ISS sequence or structural similarity

Genes annotated directly (4):
- pikfyve (phosphoinositide kinase, FYVE finger containing): acts upstream of or within, IMP PMID:35023829
- fn1a (fibronectin 1a): acts upstream of or within, IMP PMID:23097490
- atf4a (activating transcription factor 4a): involved in, ISS
- prox1a (prospero homeobox 1a): involved in, IEA

GO term: lens fiber cell morphogenesis
The process in which the structures of a lens fiber cell are generated and organized. This process occurs while the initially relatively unspecialized cell is acquiring the specialized features of a lens fiber cell. A lens fiber cell is any of the elongated, tightly packed cells that make up the bulk of the mature lens in a camera-type eye.
Identifier: GO:0070309
Synonyms: lens fiber cell morphogenesis during differentiation; lens fibre cell morphogenesis
Parent terms: is a cell morphogenesis; part of lens morphogenesis in camera-type eye; part of lens fiber cell development
